# cerebral cortex neuron differentiation

Organism: Danio rerio
Source: Gene Ontology annotations
Aspect: biological process
Evidence codes: ISS sequence or structural similarity

The process in which a relatively unspecialized cell acquires specialized features of a neuron residing in the cerebral cortex.

Genes annotated directly (1):
- zgc:110006 (zgc:110006): involved in, ISS

Identifier: GO:0021895
Parent terms: is a forebrain neuron differentiation
